normal DNA-1,N6-ethenoadenine N-glycosylase activity
Schizosaccharomyces pombe, PomBase single-locus phenotype annotations

A molecular function phenotype in which the observed rate of DNA-1,N6-ethenoadenine N-glycosylase activity is normal (i.e. indistinguishable from wild type).

Identifier: FYPO:0000691
Parent terms: is a normal catalytic activity

Genes whose perturbation gives this phenotype (1):
- mag1 (DNA-3-methyladenine glycosylase Mag1): mag1-F158S,S159G (amino_acid_mutation, Not assayed or wild type, Enzyme assay data) PMID:21960007
